RNF183 (Homo sapiens): relations recorded in MSigDB transcription factor motif sets

RNF183 has its expression controlled by HNF4A; LMO2; MAZ; NF1; TCF3.